Organism: Homo sapiens
Source: Alliance of Genome Resources disease annotations
Evidence codes: IDA direct assay; IEA electronic annotation; IMP mutant phenotype

Associated genes (3):
- CACNA1A (calcium voltage-gated channel subunit alpha1 A): implicated via orthology, IEA based on Cacna1a (Mmu)
- CACNA1B (calcium voltage-gated channel subunit alpha1 B): implicated, IDA PMID:16289869
- CHRM1 (cholinergic receptor muscarinic 1): implicated, IMP PMID:17764462

Disease: Lambert-Eaton myasthenic syndrome
A neuromuscular junction disease that is characterized by an abnormality of acetylcholine (ACh) release at the neuromuscular junction which results from an autoimmune attack against voltage-gated calcium channels (VGCC) on the presynaptic motor nerve terminal.
Identifier: DOID:0050214
Synonyms: Eaton-Lambert Myasthenic-Myopathic Syndrome; Eaton-Lambert syndrome; LEMS; myasthenic-myopathic syndrome of Eaton Lambert
Parent terms: is a autoimmune disease of musculoskeletal system; is a autoimmune disease of peripheral nervous system; is a neuromuscular junction disease; is a Nervous System Paraneoplastic Syndromes
